# ATP5G1

Organism: Homo sapiens
Source: miEAA, miRTarBase mature

microRNAs (26):
hsa-miR-3116 hsa-miR-7850-5p hsa-miR-4691-3p hsa-miR-411-5p hsa-miR-1270 hsa-miR-1289 hsa-miR-4639-3p hsa-miR-4531 hsa-miR-4683 hsa-miR-3198 hsa-miR-6832-5p hsa-miR-620 hsa-miR-4438 hsa-miR-193b-5p hsa-miR-4309 hsa-miR-4294 hsa-miR-6858-3p hsa-miR-483-5p hsa-miR-6794-3p hsa-miR-3157-5p hsa-miR-3664-5p hsa-miR-7151-3p hsa-miR-149-5p hsa-miR-197-3p hsa-miR-1303
hsa-miR-488-5p
